carboxylic acid transmembrane transport
Bos taurus, Gene Ontology annotations

The process in which carboxylic acid is transported across a membrane.

Identifier: GO:1905039
Parent terms: is a carboxylic acid transport; is a transmembrane transport
Child terms with annotated genes: uronic acid transmembrane transport (1); UDP-glucuronate transmembrane transport (1); aspartate transmembrane transport (15); creatine transmembrane transport (3); L-ascorbic acid transmembrane transport (1); pantothenate transmembrane transport (1); proline transmembrane transport (5); tricarboxylic acid transmembrane transport (2); lactate transmembrane transport (4); aldonate transmembrane transport (1); succinate transmembrane transport (4); malate transmembrane transport (3); phosphoenolpyruvate transmembrane transport (1); serine import across plasma membrane (2); folate transmembrane transport (4); serine import into mitochondrion (3); pyruvate transmembrane transport (5); fatty acid transmembrane transport (8); oxaloacetate(2-) transmembrane transport (1); L-alpha-amino acid transmembrane transport (50); glycine import across plasma membrane (3); glycine import into mitochondrion (1); biotin import across plasma membrane (2)
Aspect: biological process
Evidence codes: IBA biological aspect of ancestor; IEA electronic annotation

Genes annotated directly (1):
- SLC16A9 (solute carrier family 16 member 9): involved in, IBA

Genes annotated directly: involved in, IEA (5):
ABCC1 SLC26A7 SLC36A1 SLC6A15 SLC6A17

Further genes annotated to more specific terms (92):
ABCC5, ABCD1, ABCD2, ABCD3, ABCD4, ARL6IP5, CPT2, LOC504861, LOC506670, LOC509911, LOC525820, LRP2, LRRC8B, LRRC8C, LRRC8E, MFSD12, MGC138914, MPC1, MPC1L, MPC2, SFXN1, SFXN2, SFXN3, SLC13A2, SLC13A5,
SLC15A4, SLC16A1, SLC16A12, SLC16A3, SLC17A5, SLC17A6, SLC17A7, SLC19A1, SLC1A1, SLC1A2, SLC1A3, SLC1A4, SLC1A5, SLC1A6, SLC1A7, SLC22A2, SLC22A9, SLC23A2, SLC25A1, SLC25A10, SLC25A11, SLC25A12, SLC25A13, SLC25A15, SLC25A22,
SLC25A26, SLC25A29, SLC25A35, SLC25A38, SLC25A45, SLC27A1, SLC2A1, SLC35D1, SLC36A2, SLC36A4, SLC38A1, SLC38A10, SLC38A11, SLC38A2, SLC38A3, SLC38A5, SLC38A6, SLC38A8, SLC38A9, SLC3A1, SLC43A1, SLC43A2, SLC46A1, SLC47A1, SLC5A12,
SLC5A6, SLC66A1, SLC6A20, SLC6A5, SLC6A8, SLC6A9, SLC7A1, SLC7A11, SLC7A2, SLC7A3, SLC7A6, SLC7A7, SLC7A8, TMEM44, TTYH1, TTYH3, UCP2
